Olfactory receptors, family 8 (OR8)
Homo sapiens, HGNC gene groups

Identifier: HGNC group 155
Parent terms: subgroup of Olfactory receptors (OR)

Members (50):
- OR8A1 (olfactory receptor family 8 subfamily A member 1)
- OR8A2P (olfactory receptor family 8 subfamily A member 2 pseudogene)
- OR8A3P (olfactory receptor family 8 subfamily A member 3 pseudogene)
- OR8B10P (olfactory receptor family 8 subfamily B member 10 pseudogene)
- OR8B12 (olfactory receptor family 8 subfamily B member 12)
- OR8B1P (olfactory receptor family 8 subfamily B member 1 pseudogene)
- OR8B2 (olfactory receptor family 8 subfamily B member 2)
- OR8B3 (olfactory receptor family 8 subfamily B member 3)
- OR8B4 (olfactory receptor family 8 subfamily B member 4)
- OR8B5P (olfactory receptor family 8 subfamily B member 5 pseudogene)
- OR8B6P (olfactory receptor family 8 subfamily B member 6 pseudogene)
- OR8B7P (olfactory receptor family 8 subfamily B member 7 pseudogene)
- OR8B8 (olfactory receptor family 8 subfamily B member 8)
- OR8B9P (olfactory receptor family 8 subfamily B member 9 pseudogene)
- OR8C1P (olfactory receptor family 8 subfamily C member 1 pseudogene)
- OR8D1 (olfactory receptor family 8 subfamily D member 1)
- OR8D2 (olfactory receptor family 8 subfamily D member 2)
- OR8D4 (olfactory receptor family 8 subfamily D member 4)
- OR8F1P (olfactory receptor family 8 subfamily F member 1 pseudogene)
- OR8G1 (olfactory receptor family 8 subfamily G member 1)
- OR8G2P (olfactory receptor family 8 subfamily G member 2 pseudogene)
- OR8G3 (olfactory receptor family 8 subfamily G member 3 (gene/pseudogene))
- OR8G5 (olfactory receptor family 8 subfamily G member 5)
- OR8G7P (olfactory receptor family 8 subfamily G member 7 pseudogene)
- OR8H1 (olfactory receptor family 8 subfamily H member 1)
- OR8H2 (olfactory receptor family 8 subfamily H member 2)
- OR8H3 (olfactory receptor family 8 subfamily H member 3)
- OR8I1P (olfactory receptor family 8 subfamily I member 1 pseudogene)
- OR8I2 (olfactory receptor family 8 subfamily I member 2)
- OR8I4P (olfactory receptor family 8 subfamily I member 4 pseudogene)
- OR8J1 (olfactory receptor family 8 subfamily J member 1)
- OR8J2 (olfactory receptor family 8 subfamily J member 2 (gene/pseudogene))
- OR8J3 (olfactory receptor family 8 subfamily J member 3)
- OR8K1 (olfactory receptor family 8 subfamily K member 1)
- OR8K2P (olfactory receptor family 8 subfamily K member 2 pseudogene)
- OR8K3 (olfactory receptor family 8 subfamily K member 3 (gene/pseudogene))
- OR8K4P (olfactory receptor family 8 subfamily K member 4 pseudogene)
- OR8K5 (olfactory receptor family 8 subfamily K member 5)
- OR8L1P (olfactory receptor family 8 subfamily L member 1 pseudogene)
- OR8Q1P (olfactory receptor family 8 subfamily Q member 1 pseudogene)
- OR8R1P (olfactory receptor family 8 subfamily R member 1 pseudogene)
- OR8S1 (olfactory receptor family 8 subfamily S member 1)
- OR8S21P (olfactory receptor family 8 subfamily S member 21 pseudogene)
- OR8T1P (olfactory receptor family 8 subfamily T member 1 pseudogene)
- OR8U1 (olfactory receptor family 8 subfamily U member 1)
- OR8U3 (olfactory receptor family 8 subfamily U member 3)
- OR8U8 (olfactory receptor family 8 subfamily U member 8)
- OR8U9 (olfactory receptor family 8 subfamily U member 9)
- OR8V1P (olfactory receptor family 8 subfamily V member 1 pseudogene)
- OR8X1P (olfactory receptor family 8 subfamily X member 1 pseudogene)
